YT
Homo sapiens, Harmonizome dataset Sanger Dependency Map Cancer Cell Line Proteomics

cell line derived from Other Blood Cancers Metastasis (Cell Model Passports, SIDM00410)

Link: https://cellmodelpassports.sanger.ac.uk/passports/SIDM00410
Set type: cell line
Association: gene-cell line associations by differential expression of genes across cell lines
Measurement: protein expression by mass spectrometry

Higher abundance (100):
- AAGAB (alpha and gamma adaptin binding protein)
- ABCF1 (ATP binding cassette subfamily F member 1)
- ABR (ABR activator of RhoGEF and GTPase)
- ALDH16A1 (aldehyde dehydrogenase 16 family member A1)
- ALPL (alkaline phosphatase, biomineralization associated)
- ANKS1B (ankyrin repeat and sterile alpha motif domain containing 1B)
- ANXA3 (annexin A3)
- AP1G2 (adaptor related protein complex 1 subunit gamma 2)
- ARHGEF12 (Rho guanine nucleotide exchange factor 12)
- ATP2B1 (ATPase plasma membrane Ca2+ transporting 1)
- BAX (BCL2 associated X, apoptosis regulator)
- BCL3 (BCL3 transcription coactivator)
- BLM (BLM RecQ like helicase)
- C19orf53 (chromosome 19 open reading frame 53)
- CD2BP2 (CD2 cytoplasmic tail binding protein 2)
- CHMP4A (charged multivesicular body protein 4A)
- COTL1 (coactosin like F-actin binding protein 1)
- CRK (CRK proto-oncogene, adaptor protein)
- DHX16 (DEAH-box helicase 16)
- DHX38 (DEAH-box helicase 38)
- DOHH (deoxyhypusine hydroxylase)
- EFR3A (EFR3 homolog A)
- EMC6 (ER membrane protein complex subunit 6)
- EML4 (EMAP like 4)
- ENAH (ENAH actin regulator)
- ESRP1 (epithelial splicing regulatory protein 1)
- FKBP5 (FKBP prolyl isomerase 5)
- GALM (galactose mutarotase)
- GBP2 (guanylate binding protein 2)
- GEMIN7 (gem nuclear organelle associated protein 7)
- GLA (galactosidase alpha)
- GMDS (GDP-mannose 4,6-dehydratase)
- GPKOW (G-patch domain and KOW motifs)
- GSDMD (gasdermin D)
- GYG1 (glycogenin 1)
- GZMB (granzyme B)
- HEATR3 (HEAT repeat containing 3)
- HLA-H (major histocompatibility complex, class I, H (pseudogene))
- HSP90AB3P (heat shock protein 90 alpha family class B member 3, pseudogene)
- HSPA4L (heat shock protein family A (Hsp70) member 4 like)
- IRF3 (interferon regulatory factor 3)
- KIFAP3 (kinesin associated protein 3)
- KPNA6 (karyopherin subunit alpha 6)
- KSR1 (kinase suppressor of ras 1)
- LGR4 (leucine rich repeat containing G protein-coupled receptor 4)
- LOC100422168
- LOC102723922
- LPXN (leupaxin)
- MBD4 (methyl-CpG binding domain 4, DNA glycosylase)
- MED14 (mediator complex subunit 14)
- MED4 (mediator complex subunit 4)
- MEF2D (myocyte enhancer factor 2D)
- MGAT3 (beta-1,4-mannosyl-glycoprotein 4-beta-N-acetylglucosaminyltransferase)
- NEMF (nuclear export mediator factor)
- NHSL3 (NHS like 3)
- OASL (2'-5'-oligoadenylate synthetase like)
- PADI2 (peptidyl arginine deiminase 2)
- PEX6 (peroxisomal biogenesis factor 6)
- PGPEP1 (pyroglutamyl-peptidase I)
- PISD (phosphatidylserine decarboxylase)
- PITPNA (phosphatidylinositol transfer protein alpha)
- PNMA1 (PNMA family member 1)
- PNPO (pyridoxamine 5'-phosphate oxidase)
- PPP1CA (protein phosphatase 1 catalytic subunit alpha)
- PPP1R18 (protein phosphatase 1 regulatory subunit 18)
- PPP6R1 (protein phosphatase 6 regulatory subunit 1)
- PRAMEF7 (PRAME family member 7)
- PRF1 (perforin 1)
- PSMB10 (proteasome 20S subunit beta 10)
- PYM1 (PYM1 exon junction complex associated factor)
- RAB27A (RAB27A, member RAS oncogene family)
- RASSF5 (Ras association domain family member 5)
- RBSN (rabenosyn, RAB effector)
- RNF181 (ring finger protein 181)
- RNF213 (ring finger protein 213)
- RP9 (RP9 pre-mRNA splicing factor)
- RPL30 (ribosomal protein L30)
- RPP25 (ribonuclease P/MRP subunit p25)
- S100A4 (S100 calcium binding protein A4)
- SAMHD1 (SAM and HD domain containing deoxynucleoside triphosphate triphosphohydrolase 1)
- SERPINB1 (serpin family B member 1)
- SERPINB9 (serpin family B member 9)
- SH3BGRL3 (SH3 domain binding glutamate rich protein like 3)
- SLC1A4 (solute carrier family 1 member 4)
- SLC7A6OS (solute carrier family 7 member 6 opposite strand)
- SMG1 (SMG1 nonsense mediated mRNA decay associated PI3K related kinase)
- SMPD1 (sphingomyelin phosphodiesterase 1)
- SSU72 (SSU72 homolog, RNA polymerase II CTD phosphatase)
- STAT1 (signal transducer and activator of transcription 1)
- STX11 (syntaxin 11)
- TARS2 (threonyl-tRNA synthetase 2, mitochondrial)
- TCF12 (transcription factor 12)
- TIGAR (TP53 induced glycolysis regulatory phosphatase)
- TNPO3 (transportin 3)
- TNS3 (tensin 3)
- TSC22D4 (TSC22 domain family member 4)
- TYMP (thymidine phosphorylase)
- VPS4A (vacuolar protein sorting 4 homolog A)
- WRNIP1 (WRN helicase interacting protein 1)
- YWHAE (tyrosine 3-monooxygenase/tryptophan 5-monooxygenase activation protein epsilon)

Lower abundance (97):
- ZNF326 (zinc finger protein 326)
- SRFBP1 (serum response factor binding protein 1)
- PIM1 (Pim-1 proto-oncogene, serine/threonine kinase)
- TIMMDC1 (translocase of inner mitochondrial membrane domain containing 1)
- RTN4 (reticulon 4)
- SDHB (succinate dehydrogenase complex iron sulfur subunit B)
- ARL2BP (ARF like GTPase 2 binding protein)
- DAG1 (dystroglycan 1)
- PCYOX1 (prenylcysteine oxidase 1)
- DHRS9 (dehydrogenase/reductase 9)
- B4GALNT1 (beta-1,4-N-acetyl-galactosaminyltransferase 1)
- CHD1 (chromodomain helicase DNA binding protein 1)
- LYRM2 (LYR motif containing 2)
- CTSB (cathepsin B)
- APLP2 (amyloid beta precursor like protein 2)
- NDUFA8 (NADH:ubiquinone oxidoreductase subunit A8)
- DHX34 (DExH-box helicase 34)
- CA12 (carbonic anhydrase 12)
- ASXL2 (ASXL transcriptional regulator 2)
- SNX4 (sorting nexin 4)
- MRPL46 (mitochondrial ribosomal protein L46)
- HMBOX1 (homeobox containing 1)
- TXNDC5 (thioredoxin domain containing 5)
- DIAPH2 (diaphanous related formin 2)
- TMEM106B (transmembrane protein 106B)
- KIAA2013 (KIAA2013)
- RAB2A (RAB2A, member RAS oncogene family)
- RAB6A (RAB6A, member RAS oncogene family)
- LPGAT1 (lysophosphatidylglycerol acyltransferase 1)
- TRMT11 (tRNA methyltransferase 11)
- HTRA2 (HtrA serine peptidase 2)
- RAB7A (RAB7A, member RAS oncogene family)
- GOLGA5 (golgin A5)
- PIK3C2A (phosphatidylinositol-4-phosphate 3-kinase catalytic subunit type 2 alpha)
- EXOC5 (exocyst complex component 5)
- ERCC2 (ERCC excision repair 2, TFIIH core complex helicase subunit)
- BCLAF1 (BCL2 associated transcription factor 1)
- YEATS2 (YEATS domain containing 2)
- CISD1 (CDGSH iron sulfur domain 1)
- PKP3 (plakophilin 3)
- RAB1A (RAB1A, member RAS oncogene family)
- TOMM22 (translocase of outer mitochondrial membrane 22)
- COX7A2 (cytochrome c oxidase subunit 7A2)
- HACL2 (2-hydroxyacyl-CoA lyase 2)
- RPL7L1 (ribosomal protein L7 like 1)
- VAT1 (vesicle amine transport 1)
- STX3 (syntaxin 3)
- CHAC2 (ChaC glutathione specific gamma-glutamylcyclotransferase 2)
- CFTR (CF transmembrane conductance regulator)
- CNPY3 (canopy FGF signaling regulator 3)
- TRIO (trio Rho guanine nucleotide exchange factor)
- COQ3 (coenzyme Q3, methyltransferase)
- CTTN (cortactin)
- RCN2 (reticulocalbin 2)
- MTA3 (metastasis associated 1 family member 3)
- HNRNPR (heterogeneous nuclear ribonucleoprotein R)
- PHF3 (PHD finger protein 3)
- NFU1 (NFU1 iron-sulfur cluster scaffold)
- TRIOBP (TRIO and F-actin binding protein)
- CNRIP1 (cannabinoid receptor interacting protein 1)
- HSPB1 (heat shock protein family B (small) member 1)
- ARRB2 (arrestin beta 2)
- SLC34A2 (solute carrier family 34 member 2)
- FH (fumarate hydratase)
- GOT2 (glutamic-oxaloacetic transaminase 2)
- RALA (RAS like proto-oncogene A)
- SF3B4 (splicing factor 3b subunit 4)
- KIF7 (kinesin family member 7)
- NNMT (nicotinamide N-methyltransferase)
- MFN2 (mitofusin 2)
- RGS22 (regulator of G protein signaling 22)
- CBX5 (chromobox 5)
- ACTN1 (actinin alpha 1)
- GNAO1 (G protein subunit alpha o1)
- MRPL55 (mitochondrial ribosomal protein L55)
- SLC5A6 (solute carrier family 5 member 6)
- DNAJC13 (DnaJ heat shock protein family (Hsp40) member C13)
- BEX4 (brain expressed X-linked 4)
- ERGIC1 (endoplasmic reticulum-golgi intermediate compartment 1)
- MRPS7 (mitochondrial ribosomal protein S7)
- TOMM20 (translocase of outer mitochondrial membrane 20)
- PGRMC1 (progesterone receptor membrane component 1)
- COX7C (cytochrome c oxidase subunit 7C)
- GORASP2 (golgi reassembly stacking protein 2)
- MSH3 (mutS homolog 3)
- NOL7 (nucleolar protein 7)
- IMP3 (IMP U3 small nucleolar ribonucleoprotein 3)
- PRKAR2A (protein kinase cAMP-dependent type II regulatory subunit alpha)
- AIFM1 (apoptosis inducing factor mitochondria associated 1)
- LOC105377329 (uncharacterized LOC105377329)
- MYO1C (myosin IC)
- FUBP3 (far upstream element binding protein 3)
- LIN7C (lin-7 cell polarity scaffold C)
- STOML2 (stomatin like 2)
- SLC16A1 (solute carrier family 16 member 1)
- SORBS1 (sorbin and SH3 domain containing 1)
- DLG1 (discs large MAGUK scaffold protein 1)
